# ZBTB2 (zinc finger and BTB domain containing 2)

Organism: Homo sapiens
Source: ChEA3 tissue library, urinary
Content: genes co-expressed with the factor in samples of this tissue

Co-expressed genes (300):
NOLC1, TPX2, DDX21, CDCA8, MTFR2, EIF2S1, MCMBP, ILF2, STIP1, PPM1G, CCT5, MYBL2, AURKA, POLE3, RPP40, TFDP1, LRRC59, CENPQ, RAET1K, ZWINT, LRR1, RACGAP1, PA2G4, FARSB, NUP188,
DDX31, KPNA2, CDC20, PSMB2, TARS1, ZW10, CSE1L, KIF2C, PRPF4, CENPA, CDKN3, SKA3, DCLRE1B, SF3A3, KARS1, CCNA2, MELK, MAPRE1, PSMD2, FTSJ1, CCT6A, KIF20A, TEAD4, PLK1, SAE1,
KNSTRN, NUF2, ABCE1, RHOQP1, BORA, BYSL, RAN, GTPBP4, SRM, ULBP3, KIFC1, FEN1, SLBP, TUBB4B, CKAP2, KIF4A, TCP1, NCAPH, ZWILCH, CCT3, SAP130, HDGF, SIGMAR1, HMMR, CLP1,
LRRC42, DNMT1, VTA1, SUPT16H, DKC1, CEP55, CUL1, USP39, RRM2, EIF5A, UBE2C, CCDC86, CDCA4, RRM1, CKAP5, STRAP, FAF2, UHRF1, IRAK1, GS1-124K5.12, TUBA1B, ALKBH1, NOP2, ABCF2, ACTL6A,
C4orf46, MRTO4, DBF4, MAP6D1, DPH2, CCNB1, SSRP1, TRIP13, UBE2S, CDC25C, AATF, RUMY2, ASF1B, CCNB2, MARS1, XRCC6, CDC123, NUP153, RUMY3, EIF2S2, MRGBP, RRP9, NCAPD2, WDR46, PIP5K1A,
LMNB2, SLC5A6, EFTUD2, GEMIN5, UBE2T, TRMT6, RAE1, PLK4, GSPT1, NUP93, CRY1, TUBG1, C9orf40, OLA1, DDIAS, NCAPG, CKAP2L, DTL, LMNB1, PPIL1, DAXX, TOE1, FOXM1, LTV1, ANLN,
RAD54L, DDX47, RUMY4, CDV3, PBK, SACK1D, SF3B4, RAD23B, IPO4, KIF11, HNRNPF, SLC35F2, ELK1, ARHGAP11A, TOMM34, EIF3B, PSRC1, MCM4, GARS1, GTSE1, PAK1IP1, EIF3I, WBP11, BUB1, WDR5,
HJURP, HNRNPAB, RUVBL2, CIP2A, HPRT1, TMEM185B, H2AZ1, EIF3D, HNRNPK, SMPD4, PSMD12, PTBP1, FUBP3, PRELID3B, TSR1, TUBA1C, POC1A, PSMD1, OTX1, MCUB, ABCF1, EIF4G1, IPO5, HMGA1, XPO6,
NUSAP1, BTF3L4P2, TTK, DEK, GPRIN1, RIOK1, RRS1, SNRNP40, YTHDF1, ORC1, SKA2, DDX39A, CSTF2, ZNF473, POP1, UBQLN4, NRAS, PSMD3, MTHFD2, DUSP14, RUMY1, GNL2, PCNA, YWHAH, ATIC,
POLR3F, SNRPC, ATAD3A, CDCA5, MCM6, NDC1, ETF1, CBFB, NUP62, TOB2P1, TOPBP1, CCT4, EMC8, PRMT5, CCT7, TCF19, MED1, MCIDAS, UTP14A, ALG3, MASTL, CDK1, CCNE2, PUS7, TPM3,
SNRPB, SLC7A1, TAF5, PTDSS1, RP11-73M18.2, NSUN2, CHAMP1, BRIX1, NUCLEOLIN, RCC1, UBR7, PLAAT1, CDK2, SRP72, MRM2, UTP18, EIF3A, COPS3, NCAPG2, CDCA7, SMC4, KCNQ5, MCM2, PRC1, CENPO,
EPRS1, FBL, BOP1, RPA2, TFAM, NT5DC2, HCCS, TFG, GEMIN8P4, RHEB, CCT8, CDC45, TPI1P2, NOB1, DSCC1, E2F7, VARS1, REXO4, USP14, KIF18A, IPO7, RFC5, ADISSP, RPF2, PRMT1
